# 1-phosphatidylinositol-4,5-bisphosphate 3-kinase activity

Organism: Drosophila melanogaster
Source: Gene Ontology annotations
Aspect: molecular function
Evidence codes: IDA direct assay

Catalysis of the reaction: a 1-phosphatidyl-1D-myo-inositol 4,5-bisphosphate + ATP = a 1-phosphatidyl-1D-myo-inositol 3,4,5-trisphosphate + ADP + H+.

Genes annotated directly (1):
- Pi3K92E (Phosphatidylinositol 3-kinase 92E): enables, IDA PMID:17041587; IDA PMID:8978685

Shown not to apply (2):
- Pi3K59F (Phosphatidylinositol 3-kinase 59F): enables, IDA PMID:9032475
- Pi3K68D (Phosphatidylinositol 3-kinase 68D): enables, IDA PMID:8749393

Identifier: GO:0046934
Synonyms: phosphatidylinositol-4,5-bisphosphate 3-kinase activity
Parent terms: is a phosphatidylinositol kinase activity
